Organism: Homo sapiens
Source: Enrichr library ARCHS4 Kinases Coexp
Set type: genes whose expression correlates most with the named gene across public RNA-seq samples
Resource: http://amp.pharm.mssm.edu/archs4

Genes (299):
ERBIN MAGEA1 POLQ SCNN1B AHCTF1 MTRR TBL1XR1 OTULIN ECT2 ADAM10 THAP12 LRPPRC CIP2A SMC4 CUL1 PTAR1 EML4 ABCE1 IGLV2-11 OCA2 PNMA5 MCM6 BIRC6 RAD21 ARFGEF2
SND1 IREB2 ERN1 ZBTB38 SWAP70 EIF1AX MAN2A1 IPO5 BLOC1S5-TXNDC5 PUS7 ZNF207 KIF23 UGGT1 MAD2L1 CCT5 ITGB7 LBR UNC93B6 SLC38A2 ATP11B LRP6 ZNF740 NCAPG2 AP1S2 USP24
MITF TICRR KIF20A RP11-608O8.2 CHSY1 ATG4C PPP6R3 IGLV2-8 FTLP12 EIF2S3 RHOBTB3 TNFRSF17 CENPI DKK2 CEP55 GXYLT1 BUB1B DNAJC10 AC009336.19 DEPDC1 DHX9 ANP32E EDEM3 SUPT16H KIF11
CENPE UBA2 CTNNB1 CSE1L ROCK2 OTUD5 NCAPG ANAPC1 CNOT1 CHD1 TTK GNB4 DDX3X PHF3 OPA1 SYPL1 TARS1 MOB1A SLC45A2 BRCA2 NUP50 CCDC15 PIK3C2A TCF19 SRSF3
HSP90B1 XPO1 SLC25A36 MED13 BUB1 CABLES1 CHUK STT3B NUP210 GDI2 TMPO UBE2J1 MSH6 HYCC1 CALU PIKFYVE SPCS3 PKN2 CANX TPR TSPY9 TPX2 IARS1 EDEM1 RANBP2
SSR3 COL5A2 IGHE SEL1L TEAD1 EIF4B RIF1 FAM111B PBK TAF4B TNKS2 HEATR1 KPNB1 USP7 RP11-1H15.1 RASSF8 IDE GPRC5D DPY19L1 KLHL6 KBTBD8 NUP155 BPNT2 SMC1A SMAD2
ASPM PUM2 PPP1R15B ANLN TSPY4 SF3B3 G3BP1 DNAJC13 PDS5A MKI67 AQR STK26 PRKDC HOXD10 CDK2 CKAP5 TYR FANCI NUP205 MALT1 NUFIP2 CCNT1 MLANA ENAH AMMECR1
EPG5 RBBP4 RNF146 VIRMA PANK3 KNTC1 SYNCRIP ZFAND4 MASTL SACS POLA1 UBE3C PRPF40A KPNA4 ICE1 IGLC1 CCNG1 SOSTDC1 USP32P2 TASOR CCT8 NEMP1 FOXM1 CAPZA1 SLC1A4
KCTD20 PSME4 NUF2 SEMA4A CDK13 CLPTM1L CTAG2 XPOT IRAG2 DESI2 TCF3 IGLL5 SHCBP1 PABPC4 HSPD1 JCHAIN EIF2AK3 PIM2 MED23 TNPO1 LMAN1 CD28 RRP1B KRTAP19-1 LAMA1
RGS13 PRPS2 RECQL PDIA6 EXO1 FZD1 IGLV2-14 SRSF10 MCMBP ZNF589 QSER1 IPO7 CBFB TOPBP1 ATP8B2 ETV5 STIL WDR26 PAICS DDX21 UBR5 TASOR2 SP3 MCC TFB2M
SMC3 DCP2 BARD1 MEOX2 HNRNPU PARP1 TXNDC11 HS2ST1 MKLN1 HMMR HNRNPA2B1 MTHFD2 TYRP1 ERCC6L SLC24A5 NCAPD2 CDV3 QPCT CTC-559E9.13 TRAM2 KTN1 EPRS1 SLC16A6 TSPY8 MS4A1
PIP5K1A TTC3P1 GCSAM CLN6 CBX3 TSPY1 CLINT1 SIX1 KIF14 KIF20B RRM1 APLF CKAP2 SUZ12 ZFP91 ETF1 TSPY3 NUP153 RBM12 HOXD1 IGLC2 SERPINA9 CAND1 SERBP1

Gene list: PRKD3 human kinase ARCHS4 coexpression
